# cell wall organization

Organism: Escherichia coli K-12
Source: Gene Ontology annotations
Aspect: biological process
Evidence codes: IBA biological aspect of ancestor; IDA direct assay; IEA electronic annotation; IMP mutant phenotype

A process that results in the assembly, arrangement of constituent parts, or disassembly of the cell wall, the rigid or semi-rigid envelope lying outside the cell membrane of plant, fungal and most prokaryotic cells, maintaining their shape and protecting them from osmotic lysis.

Genes annotated directly (6):
- digH (divisome localized glycosyl hydrolase): involved in, IDA PMID:32152098
- ftsI (peptidoglycan DD-transpeptidase FtsI): involved in, IBA
- mraY (phospho-N-acetylmuramoyl-pentapeptide-transferase): involved in, IBA
- mrdA (peptidoglycan DD-transpeptidase MrdA): acts upstream of or within, IMP PMID:11418550; IMP PMID:18390656 | involved in, IBA
- murB (UDP-N-acetylenolpyruvoylglucosamine reductase): acts upstream of or within, IMP PMID:16436710 | involved in, IBA
- wecA (UDP-N-acetylglucosamine--undecaprenyl-phosphate N-acetylglucosaminephosphotransferase): involved in, IDA PMID:11700352; IBA

Genes annotated directly: involved in, IEA (15):
- yraI (putative fimbrial chaperone YraI)
- yfcS (putative fimbrial chaperone YfcS)
- ycbF (putative fimbrial chaperone YcbF)
- fimC (type 1 fimbriae periplasmic chaperone)
- yadV (putative fimbrial chaperone YadV)
- ybgP (putative fimbrial chaperone YbgP)
- yhcA (putative fimbrial chaperone YhcA)
- btsS (high-affinity pyruvate receptor)
- yqiH (putative fimbrial chaperone YqiH)
- murF (UDP-N-acetylmuramoyl-tripeptide--D-alanyl-D-alanine ligase)
- sfmC (putative fimbrial chaperone SfmC)
- elfD (putative fimbrial chaperone ElfD)
- yehC (putative fimbrial chaperone YehC)
- pyrS (sensor histidine kinase PyrS)
- mpl (UDP-N-acetylmuramate--L-alanyl-gamma-D-glutamyl-meso-2,6-diaminoheptanedioate ligase)

Further genes annotated to more specific terms (3):
- mrdB (peptidoglycan glycosyltransferase MrdB)
- PBP1Balpha
- ybhC (outer membrane lipoprotein YbhC)

Identifier: GO:0071555
Synonyms: cell wall organisation; cell wall organisation in other organism; cell wall organization at cellular level; cell wall organization in other organism; cellular cell wall organisation; cellular cell wall organization
Parent terms: is a external encapsulating structure organization; is a cell wall organization or biogenesis
Child terms with annotated genes: peptidoglycan-based cell wall organization (1); cell wall modification (1); cell wall repair (1)
